# activation of adenylate cyclase activity

Organism: Homo sapiens
Source: Harmonizome dataset GO Biological Process Annotations 2025
Set type: biological process
Association: gene-biological process associations from curated gene annotations
Measurement: association by literature curation

Any process that initiates the activity of the inactive enzyme adenylate cyclase. (Gene Ontology, GO_0007190)

Genes (19):
ACR ADCYAP1 ADORA2B ADORA3 AVPR2 CALCA CAP1 CRHR1 DRD1 DRD5 EDNRA GIPR GLP1R GNAS LHCGR PPAN-P2RY11 RNASE3 TMIGD3 TMPRSS4

Link: http://amigo.geneontology.org/amigo/term/GO:0007190
